Organism: Danio rerio
Source: Gene Ontology annotations
Aspect: cellular component
Evidence codes: IBA biological aspect of ancestor; IDA direct assay

Genes annotated directly (3):
- asb11 (ankyrin repeat and SOCS box containing 11): part of, IDA PMID:16893969
- cul5a (cullin 5a): part of, IBA
- lrrc41 (leucine rich repeat containing 41): part of, IBA

GO term: Cul5-RING ubiquitin ligase complex
A ubiquitin ligase complex in which a cullin from the Cul5 subfamily and a RING domain protein form the catalytic core; substrate specificity is conferred by an elongin-BC adaptor and a SOCS/BC box protein.
Identifier: GO:0031466
Synonyms: CDL5 complex; CRL5 complex; cullin-RING ligase 5
Parent terms: is a cullin-RING ubiquitin ligase complex
